# homotypic cell-cell adhesion

Organism: Macaca mulatta
Source: Gene Ontology annotations
Aspect: biological process
Evidence codes: IBA biological aspect of ancestor; IEA electronic annotation; ISS sequence or structural similarity

The attachment of a cell to a second cell of the identical type via adhesion molecules.

Genes annotated directly (4):
- CD99 (CD99 molecule): involved in, IBA
- XG (Xg glycoprotein): involved in, IBA
- LOC106995376 (CD99 antigen): involved in, IBA
- CXADR (CXADR Ig-like cell adhesion molecule): involved in, IBA; ISS

Genes annotated directly: involved in, IEA (4):
- MEGF11 (multiple EGF like domains 11)
- MEGF10 (multiple EGF like domains 10)
- TJP2 (tight junction protein 2)
- MIP (major intrinsic protein of lens fiber)

Further genes annotated to more specific terms (27):
BLOC1S4, CDHR2, CDHR5, CTNNA3, DSC2, DSG2, DSP, FERMT3, FGA, FGB, FGG, GATA1, ITGB3, JUP, LOC694289, P2RY12, PDGFRA, PEAR1, PKP2, PPIA, RAP2B, SLC6A4, STXBP1, STXBP3, TUBB1,
TYRO3, UBASH3B

Identifier: GO:0034109
Parent terms: is a cell-cell adhesion
Child terms with annotated genes: platelet aggregation (19); cardiac muscle cell-cardiac muscle cell adhesion (6); intermicrovillar adhesion (2)
